Organism: Mus musculus
Source: Mouse Genome Informatics, Mammalian Phenotype annotations of single-gene genotypes

Genes whose perturbation gives this phenotype (14):
- Bbs4 (Bardet-Biedl syndrome 4): Bbs4<tm1Vcs>/Bbs4<tm1Vcs> PMID:15539463
- Slc26a4 (solute carrier family 26, member 4): Slc26a4<tm1.1Dontu>/Slc26a4<tm1.1Dontu> PMID:21811566
- Epha4 (Eph receptor A4): Epha4<tm1Byd>/Epha4<tm1Byd> PMID:9789074
- Hexa (hexosaminidase A): Hexa<tm1Grv>/Hexa<tm1Grv> PMID:14972652
- Myo6 (myosin VI): Myo6<Mhdatlc>/Myo6<+> PMID:10900098
- Sox2 (SRY (sex determining region Y)-box 2): Sox2<ysb>/Sox2<ysb> PMID:12036291
- Rnd3 (Rho family GTPase 3): Rnd3<Gt(OST364657)Lex>/Rnd3<Gt(OST364657)Lex> PMID:21552537
- Bbs2 (Bardet-Biedl syndrome 2): Bbs2<tm1Vcs>/Bbs2<tm1Vcs> PMID:15539463
- Otog (otogelin): Otog<twt>/Otog<twt> PMID:11178734
- Lmx1a (LIM homeobox transcription factor 1 alpha): Lmx1a<bsd>/Lmx1a<bsd> PMID:23226461; Lmx1a<mtl>/Lmx1a<mtl> PMID:23226461
- Ky (kyphoscoliosis peptidase): Ky<ky>/Ky<ky> PMID:4123573
- Chd7 (chromodomain helicase DNA binding protein 7): Chd7<Flo>/Chd7<+> PMID:15353999
- Noxo1 (NADPH oxidase organizer 1): Noxo1<hslt>/Noxo1<hslt> PMID:16431374
- Cpe (carboxypeptidase E): Cpe<tm1Yplo>/Cpe<tm1Yplo> PMID:15358678

Phenotype: abnormal placing response
altered ability to stretch and lift the forelimbs and head to grab a close edge
Identifier: MP:0001526
Synonyms: abnormal reaching response; abnormal visual placing
Parent terms: is a abnormal motor coordination/balance
